SW1271
Homo sapiens, Harmonizome dataset COSMIC Cell Line Gene Mutation Profiles

disease: carcinoma; small cell lung cancer (Cell Line Ontology, CLO_0009184)

Set type: cell line
Association: gene-cell line associations by mutation of gene in cell line
Measurement: gene mutation by data aggregation

Genes (1234):
MDFI CMYA5 COL9A1 SLAMF9 UNK HLA-C DCAF1 OR1J4 TCEA2 TDRD9 KCNQ2 KIF21B FBXO3 EPB41 PCDH15 SPATA8 THBS1 F8 TRPM6 PRKCQ EP400 TAF15 OR51D1 MICA RBM42
SCN9A ESX1 PDE3A CDC14B ESAM ZNF804A CYP4F22 MDGA1 SSX6P ILDR2 DMRT1 VPS52 UGGT2 CNTN1 LRRC4C SLC14A1 PCDHB13 OR7A2P SUCLA2 CLUH JPH2 RTL1 FETUB PREX1 CNGB1
RP1L1 DUSP6 ACSBG1 KIF3C TLR7 LYVE1 ATP11C SAMD9 ZNF334 ANO5 OR10C1 TMEM71 MGAT4B AHNAK2 TRMT44 CD300LG GPR156 RUSC1 PRICKLE2 CAMTA1 EPHA6 TRAF2 ANKFN1 KCNK17 PRKG1
BCL6 PEAR1 FREM1 FLG2 CCDC28A ST8SIA4 AMER3 MED12L MMP25 ZNF521 WBP11 CCDC88C WDR7 SEC31B XPO1 OR4D11 PCDHB6 CDH2 FNDC3A YEATS2 CNTNAP4 TBCK CNTN5 KIF5A BAIAP3
OR5A2 KRT13 SMR3A CTTN SGIP1 SLC33A1 SIAH3 SLC4A2 WDR46 NLRP5 TP53 OR8K1 PIGP GABBR1 RPL14 YARS2 AOC2 MACC1 ODAD2 DCLK2 FREM3 SEMG2 ZNF518B SLC25A53 RUNX1T1
RTN2 SCMH1 MUC3B MYO3A HOXC8 SLC39A9 MAP3K15 ERVW-1 ICE1 OTP DPP6 OR11H6 SHISA2 TOR1B HOXB9 PTPRB PTGDR PHKB TBXT ITGAD ATP2C2 SYT4 CIT SNAPC3 ZNF627
LNPK TBC1D2B FAAH2 PRKCI ZNF496 MMP16 FRMPD3 P2RY14 PSG6 NPY5R VTN PLAA CHL1 SERPINA4 MORC1 SEMA3C SYNE2 PMFBP1 TNFRSF11B PCDHB12 SSTR1 GIT2 FSBP OR2F2 SLC17A7
TEKT4 CYP2A13 EYA1 DOK2 ANO3 MAGEC3 ANKRD18B PIGA SLC8A3 SCN8A ANO6 FERD3L TPM4 KIF20B OR7D4 DCC IBTK AKAP4 HS2ST1 SEMA3F KCTD19 CEP170B TCHH CNTN6 NR3C2
NOX5 PUS1 TBX18 WDR19 OR4C11 TMEM220 DPT CABP2 DHX38 COL11A1 ZDHHC8 PPARGC1B IRS1 COL15A1 PRKD2 MECOM MYT1L A2ML1 MCM10 KLHL28 DCDC1 SIX6 ZNF786 ARHGAP22 TENM1
MAPK8IP3 DSPP TRIM29 TYRP1 TSHZ3 ALLC FAM111A MTR RUVBL1 SPATA31A6 SLC49A3 BRF1 MYC NGFR SETD1A PDE4D PI3 ADAMTS15 ABCA12 OR51A7 PCDHGB3 SAMHD1 CHRND PFN1 UQCRC2
EPB42 CAPN10 MEP1B KRTAP4-5 HAND1 TNC RTL4 DLL3 ZNF860 MAP2 SI ALMS1 MCHR1 BTBD9 LYRM2 DTX3L ITPR3 WDR13 HECW2 SPATA7 TRPV6 AFG1L CCL17 FBN2 LZTS3
SEC62 EVL MRM3 PLEKHN1 TBR1 PLB1 WDFY1 OTOG GFRAL OR2T2 SLCO1A2 ESR1 ZNF611 MYL6 KCNA4 KCNU1 ARFGEF3 CASP1 ELMOD2 TSC22D1 JAK3 PIGN RYR2 TOP3B DDX10
NOL4 MUC5B DHX58 SLC22A8 FAM169A NPR3 FOXA2 RXYLT1 ARSH DGKG DPP9 PCDHA1 SEC11C SLC17A4 MUC6 GABRE KIF11 MYO7A NLN FSD2 FANCI CTNNA2 SMARCA4 ZMYM5 CLK4
MAML3 SOX2 RBM7 SMOC1 LYZL2 KRT31 GYS2 CORIN PELI2 SPATA31F1 NELL1 ZNF668 OR56A3 EEF1AKMT3 BRCA1 DNAJC6 TRIP12 CCAR1 HERPUD2 ITGAM ANKRD30A TRO ANKRD30B ATXN3 HSD3B2
MROH2B BMP15 KBTBD8 LMX1A PGM2 FCN1 SLC39A12 BAZ1B LRPPRC VILL CDK13 NRAS BICD1 POLR3A MMP2 OR8B2 KBTBD3 PLEKHA3 CARMIL3 SPACA1 GAD2 BPIFB2 OR2T1 MED13L HEATR5B
XIRP2 KRTCAP2 KCNB2 TTYH2 NUDC GABRG2 GNAS ZSWIM6 UNC93A TTC39B C2CD3 CTXN3 SEPTIN14 CHD7 MPC1 EDN3 TTC21A NIPBL DYNC2H1 TMPRSS11B CACNA1C MAGEA10 SLCO5A1 ITK CITED2
TRAM1 ZNF687 TSNAX RAD54B KEAP1 MRPL21 GRB10 CAPN9 PCDHA6 MYBPC3 KDM2A SORT1 NBN RYR1 CES2 OLFM4 STAM NCAPH CDC23 LAMB1 BFSP2 IQSEC1 RMI1 CDH19 TEP1
KRTAP19-7 BCAR3 RRP8 ADGRF5 USP33 FZD4 LCLAT1 CMKLR1 MYCBPAP RELN OR2M2 TMEM132B TANC1 DEPTOR GRIN2D SPANXN3 ZNF788P PEG3 ASB7 NINL HBP1 RAD51B CYP19A1 H3C2 ADGB
ADAMTS19 KCTD8 TRPC6 ZNF69 PROM1 IFNGR2 RUBCNL LOXHD1 ZNF254 CSN1S1 KTN1 GRIA2 GPAM ATRN COL1A2 CLPB VSTM1 ARPP21 TRIM55 GRIK2 MATN2 KCNH8 OR6T1 ZNF516 PIEZO2
FLG DPY19L2 ABCB5 IFT80 TNIK SPTBN1 LCK F5 ADAMTS7 PARP10 YBX1 GPR26 TTC23 CTAG2 ADGRL3 MSRA TMEM200A UTP20 BUB1B DOP1B TAF2 ARID3C EPG5 PRF1 SLC2A3
CEP85 GGT7 SLC22A25 TCIRG1 RIMS2 TXLNB AHI1 EPB41L1 KRT78 SLC39A8 ASB5 NSFL1C ANKRD11 DNAAF1 ZNF490 OR11L1 KCNJ6 TRAF6 SORCS3 PCDHGB1 PABPC5 OPRL1 KCNH3 DDX24 FBXL7
LAMA4 APOB MUC4 SBF1 CSMD3 MAP7 ALPI SV2B NPRL3 ZWINT VIP TREH MED23 OR10H1 DCDC2 ZNF100 MYH6 NRXN1 SYNE1 POTEH SVOPL ATP2B1 OR4K5 LCP2 SLC44A4
NEDD1 OR5L1 MRE11 KIR3DL1 CAD WDR37 LPO TNFRSF10B CTAGE1 FBXO44 KCNA2 ACAA1 DLG5 OR4S1 TMOD4 CEP120 GPR84 CCDC14 LILRB1 NWD1 MAPK10 KLHL6 CLCN7 OR56B4 KRT26
PDIA2 NFS1 ALG12 DNAI3 PAX7 HCAR2 SLC6A13 PLBD2 GALNTL6 OR8D1 MELTF AQP4 PCDH17 MUC17 IL17F TRIM66 PCDHA8 FLYWCH1 SLC4A8 ADGRB3 ISL1 RC3H2 SLCO1C1 HAT1 SLC45A3
ACSL6 SLC22A3 PHC1P1 ZNF407 IL21 TRRAP CCDC144A FAM193A AKR1B10 MTMR2 RHPN2 SLC30A10 ZNF142 ABCA9 F2R NRROS TRIM9 GLYATL2 KRT17 CDC123 ZIM2 SLC7A4 LRRC15 SCAF8 FLII
ZNF467 DNAH9 SEC14L5 MTDH DAO ZNF880 KCNH7 HYOU1 LIPK TNS4 AFP GRIP2 ADCY8 GPNMB SF3A2 SCGB1D1 ASTL POLRMT HMGCS2 HDLBP GGN UNC5C TRPV5 ANK1 SETD5
SAGE1 ASPSCR1 PROX1 SLIT1 COL18A1 POM121L4P SOX5 GRK4 OR52E2 UBE4B VEGFC SLC7A14 GRM3 BSN OVCH1 RPL3L SEMA6D TMEM201 NCAPD3 SMS CYP51A1 STAG2 SGTA ADGRG4 RASA3
UNC13D ZNF208 NDRG2 TECRL SLC6A7 CACNA1A ARHGEF9 CRHR1 KRTAP5-2 LRRTM3 PCDHA4 CHRM4 DDX46 KIF21A SLC5A10 PRCP DOCK11 PADI2 REEP1 ASPNAT DNAH11 PMS2 NCF1 CEMIP TRPM4
ZFR LAMA1 DDX12P CLSTN2 NUDT14 IRX2 ABCA13 DNAH5 GALNT8 OR2L1P SARDH AMPH OR9G4 PTCRA FER1L6 RNASE6 OR5B2 LGR5 DMRT3 DENND1A POU3F4 ZNF28 HELZ OR2AJ1 CABLES1
ADAM20 GALNT13 OTUD6A SLC24A5 IRX5 GFM1 CSMD2 KRT71 HSD11B2 CDH23 EPHB6 SIRPG PEX5L HBD OR5B12 RORB LRP2 LMO2 ALDH1L1 WSB2 CLASP2 MMRN1 HSPA2 PKP2 ZNF763
ZNF774 TNXB ZNF569 CARD11 USP32 PTGER3 CHRDL2 ZNF669 TVP23A NLRP13 KIAA1755 NLRP3 MS4A1 DCLRE1A SCG2 ASXL3 DCTN1 NOP2 CBLIF DNAJB11 IMPG1 PNMA8B ZNF81 DACH1 CCDC33
H4C11 CTNND2 PANX3 LRRC40 NUDT5 SPHK1 MCF2 INCENP MUC3A ZNF512B CNBD1 PSME4 BEST4 KHNYN MAP4K4 ALG1 IFNL1 SSC5D SUSD6 MYO9A HSPB3 COG8 OSBPL10 PTPRD MAK
RNF157 NPAS2 ITGB8 OR2A5 RTTN RYBP KPNA7 ZFHX4 SLC41A3 KIAA0319 KIAA0753 GRM4 CNNM4 PGA4 CA5A NAB1 TUSC3 ADGRD1 FOXF2 TTC12 PLG SCAND3 NLRP14 ODAD3 ROS1
SLC6A19 ROPN1L ALPK1 RXFP3 HTR2C EXOC6 TCEAL5 OR52E6 EGR3 MX2 SNTG1 FZD9 OR5B3 CDHR1 BACE2 ZNF26 EMILIN1 HCAR3 GLI1 OR9A2 LBP RELT ATAD5 ATP8B4 FBN3
SERPINB7 ZSCAN25 NPFFR2 ZNF620 SACS CCDC80 KHDRBS3 CENPF ARAP2 GOLGA3 ANO4 EFHB NLRP10 KRTAP9-4 TSPAN17 PWP1 MUC12 RAB3IP OR2C3 ST18 ARHGAP9 B4GALNT2 ABCC12 SPRYD3 SCEL
PLAAT5 CD163 TRDN SLC9D1 GAK GANAB CFAP44 DSG3 ULK2 CCDC88A DAPK2 NES DDX60L TNRC6C DIDO1 DAPK1 ARHGEF12 TBX5 BICDL1 TKTL2 CADPS THEMIS XPR1 MME CD82
ZNF366 CWH43 OR9G1 IPO8 NCAM2 OR5AR1 RIMBP2 SERPINB11 SLC52A2 KRT20 ADAMTS20 AMER2 LNX1 FYB1 MIPOL1 GNE DENND6B TNFAIP8 OR5AK2 IQGAP1 ADAM33 AKAP6 OR2T12 ARHGAP15 CALR
TAAR6 SP2 H4C7 ABCD3 ITGA8 CD5 ENOX1 RDH10 NUP160 SPANXN4 BCL9 IKZF3 CDH22 LINGO1 DST ZNF329 RXFP1 RBM25 HEPH LATS1 CIBAR2 PAPPA2 SLIT3 BCORL1 PACRG
SPON1 WWC3 TTN DNAH10 MYO15A CYP4A22 KIF2B NFIB FCAMR TSR1 FBXW8 SETX THSD7A NAV3 PTPRO PLTP FTHL17 PPP1R27 SLC7A7 DNAH8 NAMPTP1 FASTKD5 TUBA8 ABHD16B NANOG
WDR6 AKAP12 NFATC2 RNF213 TERB1 PAN3 OR5H1 MAPK3 LIMK1 ALPK3 LRP1B ARMC5 DSG1 DZIP3 MYH15 CLIP1 WDFY3 COL22A1 MAPK7 CLCN3 RANBP2 DFFB ARID2 LRP1 ADGRG1
TRPV1 MCTP2 DNMT3B RPS6KB2 BRAF TAF1L TTC7A MTMR14 ADAT1 HLA-DQB2 HCN3 OR52N5 OSBPL6 STK10 RPL7 OR8U3 BEST3 B4GALT6 MXRA5 COL17A1 TMX3 RCAN1 MACF1 LRFN5 OR52A5
BLOC1S5 ENPEP PPFIA3 HGF COL8A1 MRPL3 PNPLA3 SPOCD1 PLEC DISP3 SLK HAS2 UFL1 CC2D2A KCNK13 UNC79 EBF1 PHLDB2 EME1 LEPR MAPKAPK2 AKNAD1 PAQR9 ARHGAP32 SERPINB12
GABRG3 PCSK1 ADAD1 GPIHBP1 KSR1 RPL4 ANKRD52 KRTAP27-1 PTPRU TSHR ACSM5 CADM3 ADGRL2 KRT1 PCDHB14 TMEM131L SYTL2 UGT3A1 MUC2 PRAMEF12 HOXC13 LRRCC1 MUC5AC EYA4 EXOC2
DBNDD2 LRRC28 RIN3 JAML TIMM8B PPFIA2 ATP7A NUTM2G OR2L8 SPTAN1 NUP210 CDCA2 IFFO1 COL7A1 UBC ZNF875 AMBRA1 STX11 CNTNAP2 TSHZ1 MGAM ATRX KIAA1671 MYO18B LAMA2
NPR1 IGSF11 OTOGL VWA5B2 ACSBG2 KALRN ZNF679 PGA5 KCNC1 NOBOX ADCY2 DCT PXDNL GRIP1 TRPS1 TAS2R38 ERAL1 MUC19 N4BP2L2 ASIC5 FAM135A OR51G1 IGSF10 XIAP CARNS1
OR5D3 MUC16 CREB5 HDAC8 ZNF667 BRIP1 FAT4 TLL1 FBXO40 PRRC1 ZNF804B MBD3 CST6 REST HLA-B ECD UBR4 DIS3L2 PTPRT ARAP3 ZSWIM2 BDKRB1 CCDC12 SORCS1 UGT2B11
TP63 CLIP2 DEFB4B TOPORS ZNF729 WRN ELAVL3 TRIM15 SLC28A1 CAPRIN2 TPTE2 LNPEP WNT10A GFAP PLCXD3 COL9A3 OR8H3 CYP2C8 SIRPD CEP164 FMN2 ZNF563 TRIOBP C2CD2 DMXL1
PSORS1C1 NFKB2 ARSG CCNB3 TMEM8B PCNX1 ITGAX HVCN1 HSF2 PCDHA3 FBXL20 USP19 DLG2 RNF111 OTOR MCF2L2 RGS9 EML5 RERE MAN2A1 CUBN RAG2 MED12 ACVRL1 TBCCD1
RASGRF1 SPRR4 PZP COL6A2 KRT6B HNRNPCL1 LRRIQ4 NKX2-2 CCR9 POTED FOXO3 NPBWR1 TNRC6B SLC25A21 PCLO CPA6 FLNB GARIN4 KIR3DL2 ZNF831 MZF1 LIN9 INPP5A GNAO1 MAP3K9
CD1B CFAP46 OR2B11 ARHGAP18 ASB4 RAPGEF4 BEND3 CD180 GPRASP1
